Organism: Bos taurus
Source: Gene Ontology annotations
Aspect: molecular function
Evidence codes: IEA electronic annotation

Genes annotated directly (1):
- LHCGR: enables, IEA

GO term: choriogonadotropin hormone receptor activity
Combining with the choriogonadotropin hormone to initiate a change in cell activity.
Identifier: GO:0035472
Synonyms: CG receptor activity; chorio-gonadotrophin receptor activity; chorionic gonadotropin hormone receptor
Parent terms: is a G protein-coupled receptor activity; is a protein-hormone receptor activity
